MYH16 (Homo sapiens): relations recorded in curated interaction databases

MYH16 interacts with DET1 (BioGRID) [PMID 37689310]; HDLBP (IntAct/BioGRID) [PMID 30021884]; PHGDH (BioGRID) [PMID 36147463]; WWOX (BioGRID) [PMID 24550385].